SLC24A3
Homo sapiens, miEAA, miRTarBase mature

microRNAs (11):
hsa-miR-7845-5p, hsa-miR-548ap-3p, hsa-miR-3177-5p, hsa-miR-4475, hsa-miR-548t-3p, hsa-miR-624-3p, hsa-miR-5584-5p, hsa-miR-4668-5p, hsa-miR-548aa, hsa-let-7c-3p, hsa-miR-511-3p
